Factor: Irf7 (interferon regulatory factor 7)
Species: Mus musculus
Database: ChIP-Atlas target genes
Method: ChIP-seq peaks within 1 kb of the transcription start site, averaged over public experiments; at most 1,000 genes are listed

Genes ranked by mean peak score (755):
Rab11b, Hexim2, Epc1, Nfyc, Bcl10, Arpc2, Flcn, Asmt, Zfp869, Dctn2, Snapc5, Hipk3, Zfp991, Tst, Mpst, Ddx6, Drc8, Daxx, Gosr1, Arpc3, Rbm5, Morf4l1, Csde1, Rufy1, Kdm5c,
Ddx17, Pgghg, Hnrnpf, Rgl1, Arpc5, Zfp984, Stx4a, Nagk, Rbm39, Ube2l3, Relb, Ccnl2, Atg10, Zc3h4, Chmp3, Dusp11, Fam53c, Pfdn4, Itpripl2, Maff, Dync2i2, Fau, Eif4a1, Gpatch2l, Gmfb,
Bzw1, Cdiptos, Cdipt, Rab32, Psme1, Zfp207, Amn1, Nras, Stx12, Tpm4, Dcaf12, Clk1, Zc3h7a, Pnisr, Tada3, Arpc4, Tasor, Nfu1, Ptprj, Zfp62, Zc3h10, Ufc1, Sf3a2, Rpl41, Plekhj1,
Zswim7, Ttc19, Ndufb1, Cpsf2, Faf2, Xaf1, Rhbdd3, Ewsr1, Tcf25, Lrrc59, Tpm3, Parp9, Dtx3l, Rlf, Shisa5, Capns1, Cdk12, Srek1ip1, Gatad2b, Cwc27, Ncstn, Copa, Zfp407, Uckl1, Dhps,
Rassf1, Pih1d1, Krcc1, Gabpb2, Aldh16a1, Flot2, Ppp4c, Fam76a, Sp1, Kat5, Faf1, Slc25a3, Rpn2, Mroh8, Diaph1, Eif4h, Mtmr14, Sun2, Rac2, Hnrnpul1, Tyw1, Sbds, Dbnl, Supt16, Csnk2a1,
Hnrnpa2b1, Stxbp2, Armc8, Vamp8, Lsm14a, Znhit1, Plod3, Psmc3, Pisd, Rela, Oasl1, Atxn7l1, Ap2b1, Tbpl1, Rexo1, Ckap2l, Cast, Zc3h6, Chtop, Capza1, Trim56, Phrf1, Csf2ra, Tnfrsf1a, Dync1i2,
Zfp143, Abhd10, Dennd1c, Psen1, Nufip2, Chmp4b, Klhdc8b, Cox8a, Ccdc71, Zfp868, Sp3, Bfar, Cmtr1, Anxa7, Spi1, Ppp4r3b, Tspan4, Polr2l, H2-Q9, H2-Q7, Actr2, Ptcd3, Polr1a, Myl4, Msl1,
Slc61a1, Cdc27, Ammecr1l, Cul2, Prkci, Rab5c, Leng8, Pcbp1, Lsg1, Cyfip1, H2-M3, Slfn2, Slc35b2, Nme7, Cltc, Blzf1, Aldh4a1, Slc35e2, Lrp10, Mapk8ip3, Tapbp, Pfkl, Zfp513, Zfp335, Trmt1l,
Swt1, Strip1, Raf1, Csnk1a1, Srsf6, Slc35b1, Gnai3, Tbck, Med13, Aimp1, Rnf214, Pcsk7, Eef1e1, Slfn8, Oas3, Ier5, Gabpa, Atp5pf, Cd302, Rbm6, Psmd8, Pcif1, Oasl2, Frat2, Rita1,
Ddx54, Sp100, Lmbrd1, Cnpy2, Kmt2d, Zfp429, Hnrnpm, Cdc42se2, Smarcb1, Kif20a, Brd8, Cdkl4, Ift70b, Prdm10, E4f1, Nphp4, Leng9, Kcnab2, Mlst8, Ggnbp1, Fastk, Bak1, Adar, Ttpal, Setd1a,
Chic2, Iqgap1, Txnl4a, Taf9, Rad17, Hyal2, Naa12, Dpf2, Atxn2l, Ak6, Ppp1r11, Eif2ak2, Atg101, Selenow, Zfc3h1, Thap2, Slfn5, Rbm22, Tor3a, Sra1, Mill2, Ptpmt1, Brpf1, Cep15, Zfp26,
Sec24c, Ccdc174, Zrsr2, Ywhae, Tap1, Skil, Psmb9, Gosr2, Tapbpl, Sel1l, Lrif1, Kctd18, Gatad2a, Ubxn6, Slc3a2, Ptpn23, Irak3, Eif1, Rnf38, Rbm42, Pcnp, Serpini1, Pdcd10, Eif3b, Tollip,
Scfd1, Iws1, Itgb2, Cr1l, Clk3, Samd9l, Rnls, Kmt2e, Gpr137, Fbl, Ddx60, Bad, Zfp607a, Vamp2, Sphk2, Rpl18, Pcmt1, Lats1, Hjurp, A730008H23Rik, Ufm1, Ubb, Tut1, Trim34a, Ip6k2,
Hbs1l, Det1, Rpl24, Cct5, Atpsckmt, Atp6v0e, Anxa5, 1810062G17Rik, Wipf1, Uqcrq, Triobp, Taok1, Pole3, Mfn2, Dnajb12, 4933430I17Rik, Gm5617, Atp6v1c1, Ppp2r5b, Msantd2, Commd8, Ankzf1, Ywhah, Vps51, Tmbim6,
Taf4, Ifih1, Cmc1, Zfp729a, Traf6, Srsf3, Sirt2, Oas2, Nsa2, Nfkbib, Mta2, Luc7l2, Gfm2, Vti1b, Tigd5, Tcta, Sdf4, Rhoa, Ociad1, Lnpep, Eef1d, Cyth4, B3galt6, Zcchc9, Dars1,
Uros, Smarce1, Mtf2, H2bc24, H2bc23, H2ac24, H2ac23, Fam204a, Dctn4, Cox20, Bccip, Mrps18a, Cyba, Cetn3, Wasf2, Rexo4, Pafah1b1, Hspa8, Zfp268, Elk3, Ankfy1, Syvn1, Pigc, 4930558K02Rik, Stmp1,
Vps4b, Pygo2, Ppp2r5c, Ndufb7, M6pr, Lrmda, Lgals3bp, Gpd2, Abi1, Tfe3, Srsf5, Slc39a1, Sertad2, Lrrc49, Ints12, Gstcd, Abca3, Kif2c, Ddx39b, Coro1b, Trmt112, Tmem219, Rpl29, Prdx5, Ciao2b,
Atp6v0d1, Trmo, Stt3a, Septin11, Naa80, Mx2, Hyal3, Dync1li1, Dap3, Cln5, Ccnt1, Bnip2, A630001G21Rik, Unc13d, Spata1, Riok3, Ppm1l, Gng5, Cspp1, Cops5, Atf4, Slc30a7, Extl2, Zscan26, Top3b,
Tjp2, Sspn, Ndufs3, Mcoln1, Kbtbd4, H2-Q4, G3bp1, Blcap, Ttc39b, Trpv2, Tor4a, Rsbn1l, Etfa, Dnlz, Arcn1, Appbp2, Acbd3, Abraxas2, Supv3l1, Serbp1, Psmd3, Dcp1a, Top1, Ptprc, Phka2,
Knl1, Ifnar1, Tyw5, Tmod3, Timm17a, Psmd1, Oas1a, Maip1, Copg1, Bst2, Tm9sf4, Sfswap, Polg2, Ogfr, Cybc1, Clcn4, Zfp764, Timm9, Snx17, Slco3a1, Rpl19, Rad21, Pdss2, Med7, Mapk3,
Gpr84, Eif2b4, Eef1g, Cox17, 2700049A03Rik, Srsf1, Psma1, Nuak1, Nol10, Tank, Psmc4, Psma3, Kif5b, Arih2, Hapstr1, Zfp445, Ube2i, Son, Psmd14, Parp14, Gart, Eif3c, Ap1g1, Znfx1, Vcp,
Trafd1, Tbc1d10b, Tax1bp3, Rprd2, Pip5k1a, Pdcd11, Mylpf, Mvp, Mocs1, Ints3, Fzr1, Emc6, Commd7, Casp7, Atp5mk, Mrps11, Mrpl46, Inpp5e, Washc5, Tti2, Tnip2, Sugct, Smndc1, Pofut2, Nsmce2,
Mplkip, Dohh, Dcp2, Crkl, Cdk5, Abhd16a, Zfp518a, Zc3hav1, Trappc6b, Septin7, Selenok, Prorp, Myl12a, Tln1, Rab5b, Pcf11, Meak7, H2-Q8, H2-Q6, Creb3, C1d, 2410002F23Rik, Ywhag, Vps29, Usf1,
Ufl1, Sec24a, Rad9b, Fbxl3, Bax, Szt2, Serinc1, Psmb5, Myh9, Mmaa, Med8, Hook2, Dido1, Cand1, Zhx1, Tra2b, Rfx3, Nol12, Ndst2, Ldha, Gm27021, Emc8, Cox4i1, Cnot3, Atxn7l3,
Arl8a, Zfp874b, Supt5, Mtdh, Cnot8, Clk4, BC049762, Arfgap2, Ap1s1, Sbno1, Rb1cc1, Kdelr1, Eif1b, Cpd, Cnppd1, Rab5a, Polm, Mob3a, Mmadhc, Actr3, Vps13b, Snrpe, Nmi, Cox5b, Tubb6,
Psma2, Pfdn5, Mrpl32, Maea, Ercc4, Eif2s2, Dis3l, Capg, Rbbp5, Patl1, Neurl4, Fem1b, Dennd5a, Cbx3, Calm3, 2810408A11Rik, Vat1, Trim12c, Pdzd8, Manbal, Irf9, Bag6, Adora2a, Tbrg1, Map2k1,
Ccnt2, Psmb4, Ppp1r15b, Parvg, Man2b2, Cd40, 9530068E07Rik, Wsb1, Tmem186, Pmm2, Metrnl, Txnl4b, Sgpl1, Rbm12b1, Med10, Dhx38, Atxn1l, Spink10, Spata17, Prelid3b, Klc1, Ier3ip1, Gpatch2, Gm4925, Fbxo38,
Cbr4, Arl1, Ubxn4, Mbd1, Litaf, H2-T23, Asxl2, Raver1, Fbxo7, Dync1li2, Usp32, Sh3pxd2b, Nfkb2, Myo1g, Hnrnph1, Gna13, Wsb2, Smg1, Rffl, Rab24, Prelid1, Nsun3, Mapkbp1, Hmgcs1, Ubn1,
Slmap, Glyr1, Arf4, Ap2m1, Usp19, Nlrx1, Lamtor3, Fnbp4, Vps18, Slc30a6, Rnf103, Rel, Polr2m, Tmed7, Ppp3cb, Eif1a, Atf2, Wdr77, Vps13d, Rab11fip1, Khdc4, Ehd1, Atp5pb, Rock2, Nckap1l,
Ifi207, Exosc10, Atxn10, Cap1, Tnip1, Phkb, Itfg1, Erbin, Eif2s3x, Zfyve19, Dnajc17, Ddx50, Caprin1, Zfp747, Ubox5, Trim30d, Fastkd5, Stat6, Cdc42ep2, Ndel1, Casp4, Rnf6, Timmdc1, Hnrnpul2, Cxcl10,
Ifnb1, Cysltr2, Setdb2, Il33, Myd88
